PAXX (Homo sapiens): relations recorded in curated interaction databases

PAXX interacts with AGRN (BioGRID) [PMID 29872149]; APP (BioGRID) [PMID 21832049]; BRD3 (BioGRID) [PMID 30554943]; CD81 (IntAct) [PMID 26212323]; CDC42 (BioGRID) [PMID 31478661]; CYREN (BioGRID) [PMID 30017584]; DLX6 (BioGRID) [PMID 33961781]; EMX2 (BioGRID) [PMID 33961781]; FOXB1 (IntAct/BioGRID) [PMID 25609649]; GAGE1 (BioGRID) [PMID 33961781]; GCSH (BioGRID) [PMID 33961781]; GPX1 (BioGRID) [PMID 33961781]; GPX7 (BioGRID) [PMID 33961781]; HSPA1A (BioGRID) [PMID 32687490]; HSPA1B (BioGRID) [PMID 32687490]; HSPA7 (BioGRID) [PMID 32687490]; HSPA9 (BioGRID) [PMID 33961781]; IFNAR1 (BioGRID) [PMID 33961781]; IQCF1 (IntAct/BioGRID) [PMID 28514442]; LIG4 (IntAct) [PMID 31548606]; MAN2C1 (BioGRID) [PMID 33961781]; NHEJ1 (IntAct) [PMID 31548606]; NSUN6 (BioGRID) [PMID 35831314]; OPTN (IntAct) [PMID 32814053]; PPM1B (IntAct/BioGRID) [PMID 28514442, 33961781].
PAXX interacts with PRKDC (IntAct/BioGRID) [PMID 30017584, 31548606]; RBPMS2 (BioGRID) [PMID 33961781]; RELA (BioGRID) [PMID 33961781]; ROPN1 (BioGRID) [PMID 33961781]; S100A2 (BioGRID) [PMID 33961781]; TACC2 (BioGRID) [PMID 33961781]; TRIM67 (BioGRID) [PMID 36215168]; VASH1 (IntAct/BioGRID) [PMID 28514442]; WRN (BioGRID) [PMID 33961781]; XRCC4 (IntAct/BioGRID) [PMID 30017584, 31548606]; XRCC5 (IntAct/DIP/BioGRID) [PMID 25574025, 30017584, 31548606]; XRCC6 (IntAct/DIP/BioGRID) [PMID 25574025, 26496610, 30017584, 30585729, 35831314]; ZCCHC10 (BioGRID) [PMID 33961781].